Gene set: establishment of protein localization to endoplasmic reticulum (GO:0072599)
Species: Saccharomyces cerevisiae
Database: YeastEnrichr library GO Biological Process 2018
Set type: genes annotated to a Gene Ontology biological process

Genes (11):
- CUE1 (Cue1p)
- YDJ1 (type I HSP40 co-chaperone YDJ1)
- WSC4 (Wsc4p)
- SPC3 (signal peptidase complex subunit SPC3)
- SPC1 (signal peptidase complex subunit SPC1)
- SPC2 (signal peptidase complex subunit SPC2)
- SEC53 (phosphomannomutase SEC53)
- SEC11 (signal peptidase complex catalytic subunit SEC11)
- SRP102 (Signal recognition particle receptor subunit beta)
- SRP14 (RNA-binding signal recognition particle subunit SRP14)
- SRP101 (signal recognition particle receptor subunit alpha)
